Podocyte Differentiation (GO:0072112)
Homo sapiens, Enrichr library GO Biological Process 2026

Set type: genes annotated to a Gene Ontology biological process
Resource: http://www.geneontology.org/

Genes (12):
JAG1 MYO1E WT1 KLF15 PTPRO BASP1 MAGI2 IQGAP1 CD24 NPHS1 PODXL PROM1
